Relations of Homo sapiens ZKSCAN5 in curated interaction databases, through Pathway Commons

ZKSCAN5 interacts with ATXN10 (IntAct) [PMID 32814053]; BRD3 (BioGRID) [PMID 31753913]; CCL1 (IntAct) [PMID 33179750]; CRK (IntAct/BioGRID) [PMID 35044719]; GFAP (IntAct) [PMID 32814053]; GLE1 (IntAct) [PMID 32814053]; HNF4A (BIND) [PMID 14988562]; MAX (BIND) [PMID 12808131]; MYC (BIND) [PMID 12808131]; NEK4 (BioGRID) [PMID 25798074]; PRKD2 (BioGRID) [PMID 30652415]; RBM11 (IntAct) [PMID 35914814]; RHOB (BioGRID) [PMID 34187934]; SPRED1 (IntAct) [PMID 32814053]; SUV39H1 (IntAct/BioGRID) [PMID 23455924]; TAF1 (BIND) [PMID 12808131]; THOC3 (BioGRID) [PMID 22939629]; THOC5 (BioGRID) [PMID 22939629]; TNNT1 (IntAct/BioGRID) [PMID 21900206]; TRIM25 (BioGRID) [PMID 29117863]; ZBTB9 (IntAct/BioGRID) [PMID 20211142]; ZNF232 (IntAct/BioGRID) [PMID 28514442, 33961781]; ZSCAN1 (IntAct/BioGRID) [PMID 20211142]; ZSCAN20 (IntAct/BioGRID) [PMID 26186194, 28514442, 33961781]; ZSCAN21 (BioGRID) [PMID 33961781].